Disease: Nonorganic psychosis
Species: Homo sapiens
Database: DisGeNET, all sources
UMLS: C0349204
Class: Mental or Behavioral Dysfunction

Score 0.3 or more (80):
- C9orf72 (C9orf72-SMCR8 complex subunit)
- CACNA1C (calcium voltage-gated channel subunit alpha1 C)
- LEP (leptin)
- PDE10A (phosphodiesterase 10A)
- SERPINA3 (serpin family A member 3)
- CALR (calreticulin)
- FKBP5 (FKBP prolyl isomerase 5)
- GCH1 (GTP cyclohydrolase 1)
- ANK3 (ankyrin 3)
- CRHR1 (corticotropin releasing hormone receptor 1)
- CYP2B6 (cytochrome P450 family 2 subfamily B member 6)
- DLX1 (distal-less homeobox 1)
- KCNH2 (potassium voltage-gated channel subfamily H member 2)
- TCF4 (transcription factor 4)
- MED12 (mediator complex subunit 12)
- NPAS3 (neuronal PAS domain protein 3)
- TET1 (tet methylcytosine dioxygenase 1)
- NDEL1 (nudE neurodevelopment protein 1 like 1)
- CD34 (CD34 molecule)
- CSNK1E (casein kinase 1 epsilon)
- CYP27B1 (cytochrome P450 family 27 subfamily B member 1)
- FTL (ferritin light chain)
- GRIK4 (glutamate ionotropic receptor kainate type subunit 4)
- GSTP1 (glutathione S-transferase pi 1)
- ME2 (malic enzyme 2)
- GADD45B (growth arrest and DNA damage inducible beta)
- SEPTIN2 (septin 2)
- NQO2 (N-ribosyldihydronicotinamide:quinone dehydrogenase 2)
- NPY1R (neuropeptide Y receptor Y1)
- OPRM1 (opioid receptor mu 1)
- PLAT (plasminogen activator, tissue type)
- PTPRC (protein tyrosine phosphatase receptor type C)
- SAT1 (spermidine/spermine N1-acetyltransferase 1)
- SHOX2 (SHOX homeobox 2)
- ST3GAL1 (ST3 beta-galactoside alpha-2,3-sialyltransferase 1)
- SLC6A9 (solute carrier family 6 member 9)
- SP3 (Sp3 transcription factor)
- TBX1 (T-box transcription factor 1)
- TDO2 (tryptophan 2,3-dioxygenase)
- TGFB1 (transforming growth factor beta 1)
- TRPM2 (transient receptor potential cation channel subfamily M member 2)
- TYR (tyrosinase)
- FZD3 (frizzled class receptor 3)
- PLA2G6 (phospholipase A2 group VI)
- PICK1 (protein interacting with PRKCA 1)
- CARTPT (CART prepropeptide)
- RAPGEF5 (Rap guanine nucleotide exchange factor 5)
- OLIG2 (oligodendrocyte transcription factor 2)
- TOMM40 (translocase of outer mitochondrial membrane 40)
- WWC1 (WW and C2 domain containing 1)
- TENM4 (teneurin transmembrane protein 4)
- APOBEC3C (apolipoprotein B mRNA editing enzyme catalytic subunit 3C)
- SLC39A3 (solute carrier family 39 member 3)
- SHANK1 (SH3 and multiple ankyrin repeat domains 1)
- GNB1L (G protein subunit beta 1 like)
- NDE1 (nudE neurodevelopment protein 1)
- SOBP (sine oculis binding protein homolog)
- PBRM1 (polybromo 1)
- PAK5 (p21 (RAC1) activated kinase 5)
- ZSCAN31 (zinc finger and SCAN domain containing 31)
- KCNH6 (potassium voltage-gated channel subfamily H member 6)
- PCDH11Y (protocadherin 11 Y-linked)
- APOBEC3A (apolipoprotein B mRNA editing enzyme catalytic subunit 3A)
- SP8 (Sp8 transcription factor)
- CDH17 (cadherin 17)
- FGFR2 (fibroblast growth factor receptor 2)
- GNA12 (G protein subunit alpha 12)
- HDAC2 (histone deacetylase 2)
- HLA-E (major histocompatibility complex, class I, E)
- HTR5A (5-hydroxytryptamine receptor 5A)
- MEF2A (myocyte enhancer factor 2A)
- NPAS1 (neuronal PAS domain protein 1)
- PCNT (pericentrin)
- PPP3CC (protein phosphatase 3 catalytic subunit gamma)
- PRKCA (protein kinase C alpha)
- SP1 (Sp1 transcription factor)
- GPR52 (G protein-coupled receptor 52)
- DGCR8 (DGCR8 microprocessor complex subunit)
- ST6GALNAC1 (ST6 N-acetylgalactosaminide alpha-2,6-sialyltransferase 1)
- LMOD2 (leiomodin 2)

Score 0.1 to 0.3 (15):
AKT1 APOE BDNF CD40 COMT DRD2 NRG1 HTR2A NFKB1 SLC6A4 ARHGEF7 DISC1 ASCC1 ZNF804A H3P40

Score below 0.1, mostly text-mined (281):
DRD3, GAD1, IL6, PRL, TNF, DAOA, TSPO, DRD1, DRD4, DTNBP1, CRP, DNASE1L3, CNR1, DAO, GRM2, IL1B, NHS, SLC6A3, SMC2, KIDINS220, MIR137, ACTG1, ACTG2, OPN1SW, GRIN2B,
GRM5, HTR2C, PAFAH1B1, RELN, VEGFA, FHL5, ACOT7, ACTBL2, POTEKP, POTEM, CCK, CHRNA4, CYP2D6, DNMT1, ERBB4, FGF9, GABRB2, GRIA2, GRIN2A, NR3C1, GRM3, KRT7, MAOA, MAPT, MECP2,
MSH3, MTHFR, NRGN, SERPINE1, POMC, PVALB, RGS4, CCL2, CCL11, SOD1, SOD2, TAL1, THOP1, WAS, YWHAE, KMO, ADAMTS2, CLINT1, SF3B1, TNRC6A, SCLY, TET2, RTN4R, CDT1, ASXL1,
ASPNAT, LINC00273, ACHE, ADCY5, ALAS2, KLK3, BMAL1, ARSB, ATP2A2, BAG1, BCHE, BMP1, CDK9, CHGB, CHI3L1, CHRM3, CHRNA7, CUX1, CYBB, DNMT3B, DPYSL2, DRP2, E2F1, EEF1A2, ELK3,
F2RL1, FES, FGFR3, FMR1, FOS, GABRA1, GABRG2, GABRG3, GAD2, GCG, GH1, GHR, GLP1R, GLUL, GRIA1, GRIA3, GRN, GRIN1, GRM7, GRM8, GSTM5, GSTT1, HBA2, UBE2K, HLA-C,
HSPA9, HTR7, IFNG, IGF1, IGF1R, IGF2, IGFALS, IL1A, IL2, IL2RA, IL6R, CXCL8, IL10, IL17A, IL18, ISG20, KCNN3, KRAS, LCN1, LGALS3, LRPAP1, MGAT1, MSMB, MST1, MT-ND4,
MT-ND5, MTNR1B, NF2, NPY, NOTCH2, NTS, OXTR, PAK3, SERPINA5, PDGFRB, ABCB1, PLG, PPARG, PPT1, PRCP, MAPK4, PRNP, PRSS2, PTPN4, PYCR1, RARB, RASA1, RPS6KA3, S100B, SAFB,
ATXN8OS, SELE, SEMG1, SHBG, SLAMF1, SLC1A1, SLC22A3, SMS, SPAST, STAT1, TBCA, TGFB2, TGIF1, TH, CLDN5, TP53, TXN, TYMS, UBE3A, UROD, VCAM1, VDR, SLC7A5, TRRAP, RGS9,
NRP1, NR1I2, SKAP2, CHRNA6, SELENBP1, KALRN, CCRL2, LGI1, ADIPOQ, NRXN1, TBX4, GDF15, RGS6, FEZ1, RBM12, HCG9, RTN3, PITRM1, ARFGEF1, SH2B2, ARID3B, SLC27A5, WDHD1, HRH3, SCN11A,
SEPHS1, SV2C, SPEN, NMNAT2, TARDBP, SMUG1, PDSS1, SLC20A2, CNRIP1, B3GAT1, EIF2AK1, PCDH11X, SGSM3, REM1, PYCARD, SNX7, TLR9, CCHCR1, PDP1, AHI1, PGPEP1, SLC52A1, TWNK, RETN, CHPT1,
PCDH19, ACE2, CSMD1, MCPH1, ALG9, EHMT1, DHDDS, NPL, TMPRSS13, PPP1R1B, EBPL, LMLN, KCNH7, IL33, CREB3L1, TIRAP, CSMD2, CGAS, LRRK2, NAXE, PPM1K, ARID2, ZFP57, LRRTM1, MIR223,
MIR338, ZGLP1, C20orf181, ECT, LINC02210-CRHR1, STIN2-VNTR
